Delayed Sleep Phase Syndrome
Homo sapiens, Harmonizome dataset DisGeNET Gene-Disease Associations

disease cluster belonging to disease group neurological (Genetic Association Database)

Link: https://www.disgenet.org/browser/0/1/0/C0393770
Set type: disease
Association: gene-disease associations curated from genetic association studies
Measurement: genetic association by data aggregation from genome-wide association and other genetic association studies

Genes (12):
- BHLHE40 (basic helix-loop-helix family member e40)
- NFIL3 (nuclear factor, interleukin 3 regulated)
- PER3 (period circadian regulator 3)
- AANAT (aralkylamine N-acetyltransferase)
- CSNK1E (casein kinase 1 epsilon)
- CLOCK (clock circadian regulator)
- CRY1 (cryptochrome circadian regulator 1)
- TPTEP2-CSNK1E (TPTEP2-CSNK1E readthrough)
- RORC (RAR related orphan receptor C)
- BMAL1 (basic helix-loop-helix ARNT like 1)
- PER2 (period circadian regulator 2)
- REM1 (RRAD and GEM like GTPase 1)
